Organism: Saccharomyces cerevisiae S288C
Source: Gene Ontology annotations
Aspect: biological process
Evidence codes: IBA biological aspect of ancestor; IDA direct assay; IGI genetic interaction; IMP mutant phenotype; NAS non-traceable author statement

Genes annotated directly (20):
- AFT1 (DNA-binding transcription factor AFT1): involved in, IMP PMID:22157760
- CHL4 (Chl4p): involved in, IMP PMID:19730685
- CSM3 (Csm3p): involved in, IGI with IML3 PMID:19730685; IGI with RRM3 PMID:19730685; IMP PMID:19730685
- CTF19 (Ctf19p): involved in, IMP PMID:19730685
- CTF3 (Ctf3p): involved in, IMP PMID:19730685
- ECO1 (Eco1p): involved in, IGI with POL30 PMID:16934511; IMP PMID:9990855; IMP PMID:9990856
- GPN2 (GTPase GPN2): involved in, IMP PMID:18439903
- IML3 (Iml3p): involved in, IGI with CSM3 PMID:19730685; IMP PMID:19730685
- IRR1 (cohesin subunit IRR1): involved in, NAS PMID:11983169
- MCD1 (kleisin alpha): involved in, NAS PMID:11983169; IMP PMID:16962805
- MCM16 (Mcm16p): involved in, IMP PMID:19730685
- MCM21 (Mcm21p): involved in, IMP PMID:19730685
- MCM22 (Mcm22p): involved in, IMP PMID:19730685
- MPS3 (Mps3p): involved in, IMP PMID:22593213
- POL30 (proliferating cell nuclear antigen): involved in, IGI with ECO1 PMID:16934511
- SCC2 (cohesin-loading factor complex subunit SCC2): involved in, IDA PMID:10882066; IMP (has input IRR1; has input SMC1; has input MCD1) PMID:10882066; IBA
- SCC4 (cohesin-loading factor complex subunit SCC4): involved in, IDA PMID:10882066
- SMC1 (cohesin subunit SMC1): involved in, NAS PMID:11983169
- SMC3 (cohesin subunit SMC3): involved in, NAS PMID:11983169
- SRC1 (Src1p): involved in, IGI with MCD1 PMID:11754482

Complexes and other annotated entities (2):
- Nuclear mitotic cohesin complex: involved in, NAS PMID:11983169
- SCC2-SCC4 cohesin loader complex: involved in, IDA PMID:10882066

GO term: establishment of mitotic sister chromatid cohesion
The process in which the sister chromatids of a replicated chromosome become joined along the entire length of the chromosome during S phase during a mitotic cell cycle.
Identifier: GO:0034087
Parent terms: is a establishment of sister chromatid cohesion; is a mitotic cell cycle process; part of mitotic sister chromatid cohesion
